Disease: Nephronophthisis-like Nephropathy 2
Species: Rattus norvegicus
Database: Rat Genome Database disease ontology annotations
Description: An autosomal recessive cystic kidney disease characterized by onset of progressive renal insufficiency in the first decades of life. Caused by homozygous mutation in the SLC41A1 gene on chromosome 1q32. (OMIM)
Identifier: DOID:9006423
Synonyms: NPHPL2
Parent terms: is a nephronophthisis
Evidence codes: ISO sequence orthology

Genes annotated directly (1):
- Slc41a1 (solute carrier family 41 member 1): ISO from OMIM; ISO from ClinVar PMID:25741868
